Organism: Homo sapiens
Source: miEAA, NPInter mature

microRNAs (77):
hsa-miR-101-3p, hsa-miR-103a-2-5p, hsa-miR-1178-3p, hsa-miR-1202, hsa-miR-1236-3p, hsa-miR-1258, hsa-miR-125b-2-3p, hsa-miR-1287-5p, hsa-miR-1303, hsa-miR-1321, hsa-miR-135a-3p, hsa-miR-144-3p, hsa-miR-149-3p, hsa-miR-150-3p, hsa-miR-15b-3p, hsa-miR-183-3p, hsa-miR-190a-5p, hsa-miR-190b-5p, hsa-miR-196a-3p, hsa-miR-196b-3p, hsa-miR-19b-1-5p, hsa-miR-19b-2-5p, hsa-miR-200b-3p, hsa-miR-200c-3p, hsa-miR-202-3p,
hsa-miR-2052, hsa-miR-224-3p, hsa-miR-3074-3p, hsa-miR-31-5p, hsa-miR-3138, hsa-miR-3145-3p, hsa-miR-3162-5p, hsa-miR-3182, hsa-miR-3185, hsa-miR-3201, hsa-miR-335-3p, hsa-miR-337-3p, hsa-miR-338-3p, hsa-miR-374b-3p, hsa-miR-378a-5p, hsa-miR-380-3p, hsa-miR-410-3p, hsa-miR-423-3p, hsa-miR-4282, hsa-miR-4286, hsa-miR-4303, hsa-miR-4307, hsa-miR-448, hsa-miR-450b-3p, hsa-miR-496,
hsa-miR-515-3p, hsa-miR-519e-3p, hsa-miR-520f-3p, hsa-miR-548a-5p, hsa-miR-548b-3p, hsa-miR-548c-3p, hsa-miR-548d-3p, hsa-miR-548h-5p, hsa-miR-548i, hsa-miR-548j-5p, hsa-miR-548n, hsa-miR-548w, hsa-miR-550a-3p, hsa-miR-564, hsa-miR-570-3p, hsa-miR-578, hsa-miR-582-3p, hsa-miR-587, hsa-miR-590-3p, hsa-miR-618, hsa-miR-624-3p, hsa-miR-647, hsa-miR-655-3p, hsa-miR-760, hsa-miR-802,
hsa-miR-875-3p, hsa-miR-98-5p

microRNA set: NDFIP2
